GO term: metanephric glomerular mesangial cell differentiation
Species: Rattus norvegicus
Database: Gene Ontology annotations
Description: The process in which relatively unspecialized cells acquire specialized structural and/or functional features that characterize the glomerular mesangial cells of the metanephros as it progresses from its formation to the mature state.
Identifier: GO:0072254
Parent terms: is a glomerular mesangial cell differentiation; is a metanephric mesangial cell differentiation; part of metanephric glomerular mesangium development
Child terms with annotated genes: metanephric glomerular mesangial cell development (1)
Aspect: biological process
Evidence codes: ISO sequence orthology

Genes annotated directly (1):
- Cd34 (CD34 molecule): involved in, ISO

Further genes annotated to more specific terms (1):
Pdgfb
